central nervous system maturation
Macaca mulatta, Gene Ontology annotations

A developmental process, independent of morphogenetic (shape) change, that is required for the central nervous system to attain its fully functional state. The central nervous system is the core nervous system that serves an integrating and coordinating function. In vertebrates it consists of the brain and spinal cord. In those invertebrates with a central nervous system it typically consists of a brain, cerebral ganglia and a nerve cord.

Identifier: GO:0021626
Parent terms: is a anatomical structure maturation; part of central nervous system development
Aspect: biological process
Evidence codes: IEA electronic annotation

Genes annotated directly (2):
- CX3CR1 (C-X3-C motif chemokine receptor 1): involved in, IEA
- ATP6AP2 (ATPase H+ transporting accessory protein 2): involved in, IEA
